Gene list: otic vesicle
Species: Danio rerio
Database: FishEnrichr library Phenotype GeneRIF
Set type: genes linked to the term through PubMed papers that mention both

Genes (11):
ahr2, osbpl2a, nherf1a, mustn1a, mustn1b, sox9b, sox3, osbpl2b, hdac1, sox2, gsc
